negative regulation of telomere maintenance in response to DNA damage
Homo sapiens, Gene Ontology annotations

Any process that stops, prevents or reduces the frequency, rate or extent of telomere maintenance in response to DNA damage.

Identifier: GO:1904506
Synonyms: down regulation of DNA damage response, telomere maintenance; down regulation of telomere maintenance in response to DNA damage; down-regulation of DNA damage response, telomere maintenance; down-regulation of telomere maintenance in response to DNA damage; downregulation of DNA damage response, telomere maintenance; downregulation of telomere maintenance in response to DNA damage
Parent terms: is a negative regulation of telomere maintenance; is a negative regulation of response to stimulus; is a regulation of telomere maintenance in response to DNA damage
Regulates: negatively regulates telomere maintenance in response to DNA damage
Child terms with annotated genes: negative regulation of protection from non-homologous end joining at telomere (3)
Aspect: biological process
Evidence codes: IEA electronic annotation; ISS sequence or structural similarity

Genes annotated directly (1):
- RTEL1 (regulator of telomere elongation helicase 1): involved in, ISS; IEA

Further genes annotated to more specific terms (3):
ERCC1, ERCC4, XRCC1
